Organism: Caenorhabditis elegans
Source: Alliance of Genome Resources curated wild-type expression

Genes expressed here (5):
- elt-6 (Transcription factor elt-6): (Nematoda Life Stage, in situ reporter) PMID:11532911
- hlh-2 (Helix-loop-helix protein hlh-2): (Nematoda Life Stage, immunohistochemistry) PMID:9187144
- ten-1 (EGF-like domain-containing protein;Teneurin-1;Tox-GHH domain-containing protein): (Nematoda Life Stage, in situ reporter) PMID:15936327
- egl-18 (Putative transcription factor egl-18): (Nematoda Life Stage, in situ reporter) PMID:11532911
- pes-1 (Forkhead box protein pes-1): (Nematoda Life Stage, in situ reporter) PMID:8162851

Structure: ABprpaaaa
embryonic cell
Identifier: WBbt:0006278
Parent terms: is a embryonic cell
